low-density lipoprotein particle remodeling
Canis lupus familiaris, Gene Ontology annotations

The acquisition, loss or modification of a protein or lipid within a low-density lipoprotein particle, including the hydrolysis of triglyceride by hepatic lipase, with the subsequent loss of free fatty acid, and the transfer of cholesterol esters from LDL to a triglyceride-rich lipoprotein particle by cholesteryl ester transfer protein (CETP), with the simultaneous transfer of triglyceride to LDL.

Identifier: GO:0034374
Synonyms: LDL remodeling; LDL remodelling; low-density lipoprotein particle remodelling
Parent terms: is a plasma lipoprotein particle remodeling
Aspect: biological process
Evidence codes: IEA electronic annotation

Genes annotated directly: involved in, IEA (6):
MPO, APOB, LIPC, APOA2, PLA2G3, APOE
